Gene list: SK-MEL-1
Species: Homo sapiens
Database: Harmonizome dataset Sanger Dependency Map Cancer Cell Line Proteomics
Description: cell line derived from Melanoma Metastasis (Cell Model Passports, SIDM01107)
Link: https://cellmodelpassports.sanger.ac.uk/passports/SIDM01107
Set type: cell line
Association: gene-cell line associations by differential expression of genes across cell lines
Measurement: protein expression by mass spectrometry

Higher abundance (100):
ZC3H13, MLEC, LAP3, SNCA, PTGR3, GDF15, CDKN1A, TMEM163, CTBP1, WAPL, ARSB, MLPH, RELL1, RAN, CDCA5, CTSB, SYNGR1, LETM1, FABP3, MFGE8, PACSIN2, APOO, GSS, GM2A, RAB28,
TUBA8, KDM3B, MDH1, NPLOC4, ASAH1, CAPS, CC2D1A, ASB6, HPCAL1, SNX9, WBP2, STX7, ACSL1, PIP4K2C, METTL9, SPRY4, ATP6V1H, WDFY1, ATP6AP1, GOT1, CD63, LOC105377427, SDCBP, LGALS3, ACADS,
GSTO1, ARHGAP1, UBL3, CTSD, ATP6V0A1, AP1B1, TSFM, WFS1, IGHVII-60-1, PDK3, GAK, STRN4, QDPR, ATP6V1G1, AMDHD2, ATP6V1C1, WNK1, STIM2, HIP1R, DIP2B, COL6A3, SLC1A5, TIGAR, LOC440792, MYO5A,
WDR1, FAH, ATOX1, IMPA1, VAT1, ATP6V0D1, FGF1, RAB27A, NDUFA9, COX20, SCARB1, ARL2, ATP6V1A, PRKAR1A, FN3K, ALDH1A3, TOLLIP, GRK6, RAB7A, SLC25A4, STXBP1, CDK4, GSN, PSMD8, BLVRA

Lower abundance (100):
- ACOT8 (acyl-CoA thioesterase 8)
- ALG2 (ALG2 alpha-1,3/1,6-mannosyltransferase)
- ANLN (anillin, actin binding protein)
- AQR (aquarius intron-binding spliceosomal factor)
- BABAM1 (BRISC and BRCA1 A complex member 1)
- BCAS2 (BCAS2 pre-mRNA processing factor)
- C19orf47 (chromosome 19 open reading frame 47)
- C1orf122 (chromosome 1 open reading frame 122)
- CDC40 (cell division cycle 40)
- CDC42BPB (CDC42 binding protein kinase beta)
- CDK12 (cyclin dependent kinase 12)
- CELF1 (CUGBP Elav-like family member 1)
- CLPTM1L (CLPTM1 like)
- COG2 (component of oligomeric golgi complex 2)
- COX16 (cytochrome c oxidase assembly factor COX16)
- CRACR2B (calcium release activated channel regulator 2B)
- CRNKL1 (crooked neck pre-mRNA splicing factor 1)
- DHTKD1 (dehydrogenase E1 and transketolase domain containing 1)
- DIMT1 (DIM1 rRNA methyltransferase and ribosome maturation factor)
- DPP10 (dipeptidyl peptidase like 10)
- DVL2 (dishevelled segment polarity protein 2)
- DYNLT1 (dynein light chain Tctex-type 1)
- EIF2D (eukaryotic translation initiation factor 2D)
- EMID1 (EMI domain containing 1)
- EXOSC9 (exosome component 9)
- GINS4 (GINS complex subunit 4)
- GLRX5 (glutaredoxin 5)
- GNAS (GNAS complex locus)
- GNB1 (G protein subunit beta 1)
- GNB2 (G protein subunit beta 2)
- GNG2 (G protein subunit gamma 2)
- HAUS8 (HAUS augmin like complex subunit 8)
- HERPUD2 (HERPUD family member 2)
- HIRIP3 (HIRA interacting protein 3)
- HNRNPA1 (heterogeneous nuclear ribonucleoprotein A1)
- HNRNPC (heterogeneous nuclear ribonucleoprotein C)
- ITIH2 (inter-alpha-trypsin inhibitor heavy chain 2)
- JMY (junction mediating and regulatory protein, p53 cofactor)
- KDM2A (lysine demethylase 2A)
- KHDRBS3 (KH RNA binding domain containing, signal transduction associated 3)
- LAMB1 (laminin subunit beta 1)
- LBR (lamin B receptor)
- LMNB1 (lamin B1)
- LOC105374608 (uncharacterized LOC105374608)
- LOC105377500
- MED30 (mediator complex subunit 30)
- MOV10 (Mov10 RNA helicase)
- MPZL1 (myelin protein zero like 1)
- MRPL32 (mitochondrial ribosomal protein L32)
- MRPS21 (mitochondrial ribosomal protein S21)
- MRRF (mitochondrial ribosome recycling factor)
- NDC80 (NDC80 kinetochore complex component)
- NEXN (nexilin F-actin binding protein)
- NOLC1 (nucleolar and coiled-body phosphoprotein 1)
- NRGN (neurogranin)
- NSUN2 (NOP2/Sun RNA methyltransferase 2)
- NUP107 (nucleoporin 107)
- NUP133 (nucleoporin 133)
- NUP37 (nucleoporin 37)
- NUP62 (nucleoporin 62)
- OR8B8 (olfactory receptor family 8 subfamily B member 8)
- ORC2 (origin recognition complex subunit 2)
- OSTC (oligosaccharyltransferase complex non-catalytic subunit)
- PABPN1 (poly(A) binding protein nuclear 1)
- PHIP (PHIP subunit of CUL4-Ring ligase complex)
- PLAUR (plasminogen activator, urokinase receptor)
- POMT2 (protein O-mannosyltransferase 2)
- PPIL4 (peptidylprolyl isomerase like 4)
- PRPF3 (pre-mRNA processing factor 3)
- PRPF4 (pre-mRNA splicing tri-snRNP complex factor PRPF4)
- PWP1 (PWP1 homolog, endonuclein)
- RBM22 (RNA binding motif protein 22)
- RNF113A (ring finger protein 113A)
- RPP38 (ribonuclease P/MRP subunit p38)
- S100A16 (S100 calcium binding protein A16)
- SAP18 (Sin3A associated protein 18)
- SART1 (spliceosome associated factor 1, recruiter of U4/U6.U5 tri-snRNP)
- SCAF11 (SR-related CTD associated factor 11)
- SFXN4 (sideroflexin 4)
- SLC25A35 (solute carrier family 25 member 35)
- SMU1 (SMU1 DNA replication regulator and spliceosomal factor)
- SNRPA (small nuclear ribonucleoprotein polypeptide A)
- SPOUT1 (SPOUT domain containing methyltransferase 1)
- SS18 (SS18 subunit of BAF chromatin remodeling complex)
- SYNCRIP (synaptotagmin binding cytoplasmic RNA interacting protein)
- TAF10 (TATA-box binding protein associated factor 10)
- TAF4 (TATA-box binding protein associated factor 4)
- TFB2M (transcription factor B2, mitochondrial)
- THOC6 (THO complex subunit 6)
- TMA16 (translation machinery associated 16 homolog)
- TMSB4X (thymosin beta 4 X-linked)
- TPM2 (tropomyosin 2)
- TRIM27 (tripartite motif containing 27)
- USP39 (ubiquitin specific peptidase 39)
- WASF1 (WASP family member 1)
- WDR5 (WD repeat domain 5)
- XRN2 (5'-3' exoribonuclease 2)
- ZC3H14 (zinc finger CCCH-type containing 14)
- ZMYM4 (zinc finger MYM-type containing 4)
- ZNF671 (zinc finger protein 671)
